# negative regulation of RNA polymerase II transcription preinitiation complex assembly

Organism: Bos taurus
Source: Gene Ontology annotations
Aspect: biological process
Evidence codes: ISS sequence or structural similarity

Any process that stops, prevents, or reduces the frequency, rate or extent of RNA polymerase II transcriptional preinitiation complex assembly.

Genes annotated directly (1):
- HMGB1 (high mobility group box 1): involved in, ISS

Identifier: GO:0017055
Synonyms: down regulation of RNA polymerase II transcriptional preinitiation complex assembly; down-regulation of RNA polymerase II transcriptional preinitiation complex assembly; downregulation of RNA polymerase II transcriptional preinitiation complex assembly; negative regulation of RNA polymerase II transcriptional pre-initiation complex assembly; negative regulation of RNA polymerase II transcriptional pre-initiation complex biosynthesis; negative regulation of RNA polymerase II transcriptional preinitiation complex assembly
Parent terms: is a negative regulation of protein-containing complex assembly; is a regulation of RNA polymerase II transcription preinitiation complex assembly; is a negative regulation of transcription initiation by RNA polymerase II
Regulates: negatively regulates RNA polymerase II preinitiation complex assembly
